# GOBP_NEGATIVE_REGULATION_OF_RESPONSE_TO_EXTERNAL_STIMULUS

Organism: Homo sapiens
Source: MSigDB 2026.2.Hs, GO biological process

negative regulation of response to external stimulus

Members (421):
A2M, ABHD17A, ACOD1, ADAMTS18, ADIPOQ, ADORA1, ADORA2A, ADTRP, AHR, AIF1, AJAP1, ALOX12, ALOX5, ANGPT2, AOAH, APCS, APOA1, APOE, APOH, ARG1, ARG2, ARNT, ARR3, ARRB2, ATG12,
ATG5, BACE1, BANF1, C1QBP, C1QTNF1, C1QTNF3, C5, C5AR2, CACTIN, CARD16, CARD8, CASK, CCL2, CCN3, CD109, CD200, CD200R1, CD200R1L, CD24, CD69, CD9, CDH5, CEACAM1, CEP63, CERS2,
CLASP1, CLASP2, CLEC12A, CLEC12B, CNOT7, CNTNAP2, CORO1B, CPB2, CR1, CRK, CST7, CTNNA2, CX3CL1, CXCL13, CXCL17, CYLD, DCST1, DDT, DDX39A, DEFB114, DEFB118, DHX58, DNAJA3, DPP4, DRD2,
DRD3, DSG2, DTX4, DUSP1, DUSP3, EDN1, EIF4E2, ELANE, ELF4, ENPP3, EPHA4, EPPK1, EXTL3, F11, F12, F2, FAM3A, FAM76B, FAP, FCGR2B, FEM1A, FFAR4, FGA, FGB, FGF2,
FGG, FGR, FIGNL2, FNDC4, FOXP3, FPR2, FURIN, FXR1, FYN, GATA3, GBA1, GHRL, GHSR, GIGYF2, GIT1, GNAS, GP1BA, GPER1, GPR31, GPS2, GRB2, GREM1, GRID2, GRK1, GRK7,
GRN, GSTP1, HAVCR2, HCK, HLA-A, HLA-B, HLA-DRB1, HLA-E, HLA-F, HLA-G, HMOX1, HRG, IFI16, IFT54, IGF1, IL10, IL10RA, IL10RB, IL13, IL13RA2, IL17A, IL18R1, IL1A, IL1B, IL1R1,
IL1R2, IL1RAP, IL1RN, IL22, IL22RA1, IL22RA2, IL33, IL36R, IL36RN, IL37, IL4, ILRUN, INPP5D, INPP5F, INS, IRAK3, IRGM, ISG15, ISL1, ITCH, KIAA0319, KIR2DL4, KLF4, KLKB1, KLRC1,
KLRC4-KLRK1, KLRD1, KLRK1, KNG1, KREMEN1, KRT1, LACRT, LDLR, LGALS9, LILRA2, LILRB1, LPCAT3, LRFN5, LTF, LYAR, LYN, MACIR, MAPK14, MAPK7, MAPKBP1, MDK, MEFV, METRNL, METTL3, MFHAS1,
MICA, MICB, MICOS10-NBL1, MIF, MIR105-1, MIR1298, MIR138-1, MIR141, MIR142, MIR145, MIR146A, MIR149, MIR15A, MIR15B, MIR16-1, MIR181A2, MIR181B1, MIR181C, MIR187, MIR195, MIR199A1, MIR19A, MIR19B1, MIR200B, MIR204,
MIR205, MIR20A, MIR21, MIR221, MIR222, MIR223, MIR26A1, MIR26B, MIR302E, MIR30C2, MIR31, MIR34A, MIR3909, MIR424, MIR4286, MIR4691, MIR488, MIR590, MIR766, MIR920, MIR92A1, MIRLET7G, MKRN2, MMP12, MMP26,
MMRN1, MUL1, MVK, MYOZ1, NBL1, NECTIN2, NECTIN4, NFATC1, NFKB1, NFKBIL1, NLRC3, NLRC5, NLRP12, NLRP3, NLRP4, NLRP6, NMI, NOS3, NOTCH1, NPY, NPY5R, NR1D1, NR1D2, NR1H2, NR1H3,
NR1H4, NR4A3, NR5A2, NT5C2, OAS1, OAS3, OTOP1, OTULIN, PADI2, PARP1, PARP14, PCBP2, PDCD1, PDGFA, PDGFB, PDGFRA, PF4, PHLDB2, PIM1, PLAT, PLAU, PLAUR, PLCG1, PLG, PLK2,
PPARA, PPARG, PPM1B, PPP1R13L, PRKAR1A, PRKAR1B, PRKAR2A, PRKAR2B, PRKCD, PRKG1, PRMT2, PRMT2IP, PROC, PSMA1, PSMB4, PTEN, PTGER4, PTGIS, PTPN2, PTPN6, PTPRC, PTPRO, PTPRS, PVR, PYDC2,
RB1, REG3A, RGMA, RHBDF2, RIN3, RNF26, ROBO1, ROBO2, ROBO3, RORA, RPS19, RTCA, RTN4R, RTN4RL1, SAA1, SAG, SAMHD1, SBNO1, SELENOS, SEMA5A, SERPINB2, SERPINB4, SERPINB9, SERPINE1, SERPINE2,
SERPINF2, SERPING1, SFN, SH2B3, SHARPIN, SIGIRR, SIGLEC10, SIRPA, SLAMF8, SLC12A2, SLC39A8, SLIT1, SLIT2, SMAD3, SMIM30, SMPDL3B, SOCS5, SOD1, SPINK5, SPP1, SRC, STAP1, STAT2, STAT3, SUSD4,
SYK, SYT11, TAFA3, TARBP2, TEK, TFPI, TGFB1, THBD, THBS1, TIGIT, TIPE2, TMEM219, TMSB4X, TMX1, TNF, TNFAIP3, TNFAIP6, TNFRSF1A, TNFRSF1B, TNFRSF6B, TNFSF14, TRAFD1, TREM2, TREX1, TRIB1,
TRIM21, TRIM45, TRIM65, TSPAN8, TTLL12, TYRO3, UACA, UBAC2, USF1, USP15, USP18, USP38, VPS35, VSIG4, VTN, WNT4, YES1, YTHDF2, YTHDF3, YWHAZ, ZDHHC18

Exact source: GO:0032102
